Organism: Homo sapiens
Source: ChEA3 tissue library, circulatory
Content: genes co-expressed with the factor in samples of this tissue

Co-expressed genes (300):
APOC1P1, DUSP2, ALOX5AP, APOBEC3H, IL2RB, AP000687.1, MRNIP, HLA-DRB5, FTLP15, CFHR1, GPR84, RP11-34P1.2, NAMPTP1, PLEK, FGR, AC007881.4, GZMH, TIGIT, AL691477.1, RP11-566K19.12, GMPSP1, HLA-DRB3, IL1RN, CD52, HCST,
TRBC1, BEND2, HLA-DRA, FTH1P10, RPS27P27, PRF1, CTB-63M22.1, GADD45G, CCL20, SELENOK, TMEM52B, RPL36AL, AC009302.2, RP11-631M6.2, CXCL8, TREM2, RPS23P8, CDH18, APOC2, RP11-331G2.6, HSPE1P7, KRT10, HLA-DRB1, SH2D1A, PLAUR,
CTD-2027G2.1, RBM48, IGHVII-30-43, CST7, FOSB, TAGAP, FTH1P11, RPL3P4, CH17-472G23.2, TMEM176B, GTF2IRD1P1, TBX21, FTH1P4, CPVL, CCL4, RP3-399J4.2, H3-3B, CD8A, HCAR2, FAM133DP, GPR171, THAP2, TRGC1, CHURC1-FNTB, CXCR3,
PIK3R5, MGC2752, MED15P9, TRAPPC2B, LPAL2, CCR7, GNG5P3, CXCL3, AC092933.4, CTD-2014B16.2, CCR5, TRAC, RP11-175B9.3, RP11-134F2.7, ARHGAP9, RPS14P8, CWC25, RP11-118F2.2, G0S2, RP11-115D7.3, CRTAM, TRGC2, TNFSF8, RP4-570O12.2, CXCL2,
NBPF19, CTD-2583A14.1, DOK2, RP5-1056L3.3, RP11-360D2.2, AQP9, IL23A, SYF2, ZCCHC10, MAP4K1, AC073325.2, BICDL1, AC013429.4, UBBP1, LGALS2, RP11-347J14.4, NR4A2, RP11-546B8.3, COXFA4P2, RPL29P25, RP11-157G21.2, RP13-580B18.1, SAMSN1, ITGB7, ELOBP1,
FRG1KP, S100A9, ID2, AC004824.1, AC004824.2, FUT6, PCDHGA10, RP11-183C12.1, RP11-425L10.1, RP11-208P4.1, RP11-434J24.2, KBTBD8, AC074019.2, IL18, CH17-8C20.5, BCL2A1, CYP2W1, RPL35P9, RP11-157L10.1, CCRL2, LY96, CCDC174, UBBP3, TPT1P1, MMP19,
RP11-606M12.1, HLA-DRB2, BIRC3, SGPP2, FTLP14, MTND1P23, ICAM4, CCL3, AC015977.5, CARM1LP, UBE2D1, COXFA4L3, RP11-57G10.1, RPL34P23, RP13-130D24.1, TRBC2, RP11-10G12.2, AC079354.6, TMPRSS7, NAP1L4P1, RP11-23J18.1, SLAMF1, RGS17P1, DSG3, EDARADD,
PRR23C, RP13-235E23.1, PSTPIP1, RP11-366L18.1, RPL23AP44, NINJ1, TXNP1, RPL35P8, RPL21P7, NDUFA12, PTPN6, RP11-440E5.1, RP13-228J13.6, FAM153A, JAKMIP2, TRPM2, RPS27P23, GTSF1, RP11-266L9.1, FTH1P2, ATP2B1, IRF8, SEC62, RPL23AP8, IFNG,
FTH1P3, AL353898.1, LYPD3, RP11-75L1.2, ATP5F1EP2, MISFA, ERICH1, GPR183, AC098828.3, FTLP8, TIMM8BP2, RP11-569A2.2, BTG1, NIFKP8, MTCO1P40, MAP1LC3B2, GALNTL5, ADA, AC096649.1, AC093106.4, PA2G4P4, RP11-25H11.1, FAM204BP, HSPE1P5, RP11-30K9.7,
RP4-612C19.1, RP11-126M14.1, RP11-510M2.7, FTLP5, HCK, RP11-563H6.1, IL2RG, RP11-447H19.4, RPL21P42, RPS27P15, LSM3P3, SIRT1, RP11-734C14.2, TDP2, RP11-544A12.5, ACER1, TRGV2, MRPL57, HMGB1P18, COX7A2P2, PRMT9, RP11-216N21.1, XXBAC-BCX105G6.12, AK7, AC005786.3,
SEM1P1, RPS17P8, GSTP1P1, CDC42P6, CTD-2062F14.2, RPL23AP41, AC017079.4, AC097713.5, RP11-108B14.4, STAT4, OFD1, RP11-124G5.1, CCL3L3, RAC1P1, RP3-455J7.3, CFAP52, PDCD1, PSMA6P2, HLA-DRB8, RP1-15D7.1, CBLN1, RP11-451M19.2, RP11-34P1.4, RP11-463H24.1, SLC6A11,
RP11-497K15.1, RPL34P33, LCK, CTB-88F18.3, RP11-147K6.2, TRAT1, COX17P1, RP1-6P5.2, RP11-402J7.2, CCDC152, RP11-216P16.6, HLA-DRB6, AC004938.5, RP11-72H11.1, ZRSR2, OR7E94P, RP11-291H24.1, RPS20P32, NBPF9, MTHFS, RPL6P27, AC090154.1, BCRP3, DIRAS2, TPSB2

Transcription factor: EOMES (eomesodermin)
